# nuclear telomere cap complex

Organism: Schizosaccharomyces pombe
Source: Gene Ontology annotations
Aspect: cellular component
Evidence codes: IBA biological aspect of ancestor; IDA direct assay; IEA electronic annotation

A complex of DNA and protein located at the end of a linear chromosome in the nucleus that protects and stabilizes a linear chromosome.

Genes annotated directly (3):
- pot1 (shelterin complex subunit Pot1): part of, IBA
- rap1 (telomere-binding protein Rap1): part of, IDA PMID:11676925
- tpz1 (telomere-protecting protein): part of, IEA

Further genes annotated to more specific terms (5):
taz1 poz1 stn1 ccq1 ten1

Identifier: GO:0000783
Parent terms: is a telomere cap complex; is a nuclear protein-containing complex
Child terms with annotated genes: shelterin complex (6); CST complex (2)
